Gene list: dna strand elongation
Species: Homo sapiens
Database: Harmonizome dataset GO Biological Process Annotations 2015
Description: The DNA metabolic process in which a DNA strand is synthesized by adding nucleotides to the 3' end of an existing DNA stand. (Gene Ontology, GO_0022616)
Link: http://amigo.geneontology.org/amigo/term/GO:0022616
Set type: biological process

Genes (36):
MCM3, RPA3, RPA1, FEN1, DCLRE1B, APEX1, PCNA, MCM6, POLA2, CDC45, RFC3, RFC1, LIG3, MCM4, DNA2, GINS4, POLA1, MCM8, RFC4, POLD4, POLD1, MCM2, POLD2, LIG1, RFC2,
PRIM2, RPA2, MCM5, GINS2, PRIM1, RFC5, MCM7, LIG4, TERT, POLD3, GINS1
